Compounds and their targets, DGIdb
Organism: Homo sapiens

PI3K-ALPHA INHIBITOR TOS-358: PIK3CA (JAX-CKB)
MUTANT-SELECTIVE PI3K-ALPHA H1047R INHIBITOR LOXO-783: PIK3CA (JAX-CKB)
PI3K-ALPHA INHIBITOR HS-10352: PIK3CA (JAX-CKB)
YM-024: PIK3CA (JAX-CKB)
APILIMOD DIMESYLATE CAPSULE: PIK3CA (JAX-CKB)
SHR-A1307: PIK3CA (JAX-CKB)
T-2143: PIK3CA (JAX-CKB)
PW12: PIK3CA (JAX-CKB)
OSU-T315: PIK3CA (JAX-CKB)
PI3K/MTOR KINASE INHIBITOR WXFL10030390: PIK3CA (JAX-CKB)
WYE-125132: PIK3CA (JAX-CKB)
RLY-2608: PIK3CA (JAX-CKB)
A-1331852: PIK3CA (JAX-CKB); BCL2L1 (inhibitor; GuideToPharmacology)
RIDAFOROLIMUS: PIK3CA (JAX-CKB); MTOR (inhibitor; ChEMBL, ClearityFoundationClinicalTrial, GuideToPharmacology, MyCancerGenome, TALC, TTD, TdgClinicalTrial)
TORIN 1: PIK3CA (JAX-CKB); MTOR (inhibitor; GuideToPharmacology)
PF-4708671: PIK3CA (JAX-CKB); NRAS (JAX-CKB); RPS6KB1 (inhibitor; GuideToPharmacology, TTD)
CCT128930: PIK3CA (JAX-CKB); PTEN (JAX-CKB)
MULTI-AGC KINASE INHIBITOR AT13148: PIK3CA (JAX-CKB); PTEN (JAX-CKB)
PAN-AKT INHIBITOR ARQ751: PIK3CA (JAX-CKB); PTEN (JAX-CKB); AKT1 (TTD)
A-1210477: PIK3CA (JAX-CKB); PTEN (JAX-CKB); FLT3 (JAX-CKB)
RIGOSERTIB SODIUM: PIK3CA (JAX-CKB); PTEN (JAX-CKB); HRAS (JAX-CKB)
BLY719: PIK3CA (TTD)
PWT-33579: PIK3CA (inhibitor; ChEMBL); MTOR (inhibitor; ChEMBL)
COPANLISIB HYDROCHLORIDE: PIK3CA (inhibitor; ChEMBL); PIK3CD (inhibitor; ChEMBL)
PKI-179: PIK3CA (inhibitor; ChEMBL, JAX-CKB); PTEN (JAX-CKB); MTOR (inhibitor; ChEMBL)
INK-1117: PIK3CA (inhibitor; ChEMBL, MyCancerGenome, TTD); PIK3CB (TTD)
GILMELISIB: PIK3CA (inhibitor; GuideToPharmacology)
HS-173: PIK3CA (inhibitor; GuideToPharmacology)
PQR620: PIK3CA (inhibitor; GuideToPharmacology); MTOR (inhibitor; GuideToPharmacology); PIK3C3 (inhibitor; GuideToPharmacology)
LENIOLISIB: PIK3CA (inhibitor; GuideToPharmacology); PIK3CD (inhibitor; ChEMBL, GuideToPharmacology, PharmGKB); PIK3R1 (PharmGKB)
COMPOUND 7 [PMID: 31955578]: PIK3CA (inhibitor; GuideToPharmacology); PIK3CD (inhibitor; GuideToPharmacology); MTOR (inhibitor; GuideToPharmacology)
PF-06843195: PIK3CA (inhibitor; GuideToPharmacology); PIK3CD (inhibitor; GuideToPharmacology); PIK3CB (inhibitor; GuideToPharmacology)
QUINOSTATIN: PIK3CA (inhibitor; GuideToPharmacology); PIK3CG (inhibitor; GuideToPharmacology)
AS-252424: PIK3CA (inhibitor; GuideToPharmacology); PIK3CG (inhibitor; GuideToPharmacology)
PI 3-KG INHIBITOR II: PIK3CA (inhibitor; GuideToPharmacology); PIK3CG (inhibitor; GuideToPharmacology)
COMPOUND 22 [PMID: 24754609]: PIK3CA (inhibitor; GuideToPharmacology); PIK3CG (inhibitor; GuideToPharmacology)
COMPOUND 52 [PMID: 28541707]: PIK3CA (inhibitor; GuideToPharmacology); PIK3CG (inhibitor; GuideToPharmacology); PIK3CD (inhibitor; GuideToPharmacology)
RV1729: PIK3CA (inhibitor; GuideToPharmacology); PIK3CG (inhibitor; GuideToPharmacology); PIK3CD (inhibitor; GuideToPharmacology)
GSK1059615: PIK3CA (inhibitor; GuideToPharmacology, JAX-CKB)
STX-478: PIK3CA (inhibitor; GuideToPharmacology, JAX-CKB)
